defecation (GO:0030421)
Caenorhabditis elegans, WormEnrichr library GO Biological Process GeneRIF

Set type: genes linked to the term through PubMed papers that mention both

Genes (42):
aex-1, ahr-1, bec-1, calu-1, dcs-1, erl-1, exp-1, flr-1, flr-4, folt-1, frh-1, glb-26, gon-14, gon-2, gtl-1, haf-4, haf-9, hid-1, inx-16, kin-1, lgc-35, lin-12, mir-786, nhx-2, nlp-40,
orai-1, osm-11, pgp-5, pop-1, prx-2, rab-3, rep-1, rho-1, shn-1, sinh-1, sod-2, stim-1, trx-3, ubc-25, unc-2, vav-1, vha-6
